Gene set: histone H3-K9 methylation (GO:0051567)
Species: Drosophila melanogaster
Database: FlyEnrichr library GO Biological Process GeneRIF Predicted zscore
Set type: genes predicted for the term from their co-expression with genes already linked to it

Genes (21):
vimar Dcr-1 Nup154 kuz Prat mei-41 Spc105R Sym Cap-D2 AlaRS Vang Hem Ge-1 Rok pds5 Dis3 rod SMC1 Cul4 Akt Lam
